Organism: Homo sapiens
Source: ChEA3 tissue library, retina
Content: genes co-expressed with the factor in samples of this tissue

Co-expressed genes (300):
HTR3B IL12RB1 C5AR2 TMEM213 TMEM236 IDO2 IZUMO1 ZNF556 RP11-229P13.2 FAM153CP ASB18 SIGLEC8 AC008132.13 IGFL2 CASP16P PCDHB1 CATSPERB A1BG USHBP1 ASB4 PRDM14 SPINK9 RP11-15G8.1 PPP5D1P CTB-159G17.3
F2RL3 TMPRSS12 TMEM78 FBXO24 RP11-286N22.8 CEACAM22P LHFPL5 MORN3 GPR141 REDIC1 MOGAT3 CHST6 AC073065.3 NOS1 OR7E94P PRAM1 RP11-9J18.1 NLRP8 KCNMB1 KRT26 SHISAL2A FFAR2 CYP2B6 CHP2 HOXB13
GOLGA2P11 MIA2 RP11-346I3.2 TSLIG3C METTL21EP SUCLG2P4 AMD1P4 SPN SMIM31 AC156455.2 LILRA2 CA5A VWA5B1 PNLIPRP1 LRRC74B RP11-307A17.2 CYP4F3 C2orf81 DIPK2B MS4A10 TLR10 PRND APELA NANOG GYG2P1
IQCF3 TCF23 IKZF3 MS4A2 CYP4A11 RP5-1000K24.2 HYKK CDKL1 ALG14 ENPP7P8 NXNL2 MYCBPAP FOXL2NB LINC02898 NIBAN3 LCN15 KLK2 ABO RHOH LIN28A SLC25A45 TMPRSS11B SLC14A2 BST1 RP11-402K9.1
CDH26 RP11-266I3.1 PLA2G7 CLLU1 SCML4 MARVELD3 KLHL6 AC008072.1 TMC2 OPRM1 UGT2A1 CORIN BCL2L14 PLA2G4D SLC19A4P DELEC1 STMND1 CHST12 MTCO3P17 TRIM53AP SACK1F LILRB4 LINC00680 SLC11A1 SH2D6
RP11-15J10.8 FCGR2B MROH7 RP11-551L14.4 EFCAB5 ANKUB1 ADGRD2 SNTN TRPV3 BX004987.1 ACSM2A PPIAL4G KIR3DX1 FLJ42102 KCTD19 FCRL3 MARCKSL1P2 FFAR4 AC136289.1 AP002962.1 EFCAB3 TCAF2 ZC3H12D KIAA2012 DHRS2
WHAMMP2 AC004980.9 FCAR SCIMP SLC22A11 MAS1 RP11-421K23.1 SH2D3A IYD KCNA7 LST1 TAC4 CPN2 RP11-382D8.5 OR2A9P CAPS SPP2 TTC34 ALG11 AL596220.1 TRIM73 LDHAL6CP GRAMD4P3 OR4A14P KLKP1
ACOXL ANKRD30B RP11-157L3.11 TPH2 ANKLE1 KCNV1 DNAH3 ITK FER1L5 TNFRSF9 RPL3L NECTIN4-AS1 CD6 NAALADL2 ANXA13 CFAP299 PATE2 GAPT SLC19A3 SNX20 POTEC PRDM7 OR7A5 IQANK1 CSF2RA
SLC35E3 FGD2 RP11-566K19.12 OR7D2 EPPIN ADAMTS4 UGT1A1 SKINT1L AGXT METTL8 AC007040.11 NPAP1 VWA3B FAM169BP DNASE1L3 MTO1 ITGAL RDH16 ATAD3C CCDC30 FBXL18 ARL11 B4GALT4 RCSD1 MUC12
RP11-849H4.2 CFAP251 LPAL2 PGM5P2 C4orf36 MTND6P14 AC079753.4 CFAP107 CTD-2521M24.4 AC138517.6 CCDC125 PRR27 VENTX ALOX12P2 P2RX7 WHAMMP3 CCL22 ADGRF1 SULT1C5P ANKRD20A19P LILRA1 CTC-281F24.3 ACSM2B AL691477.1 TBC1D8B
GDPGP1 HMGB1P39 SLC30A3 CD226 DNAH12 CFAP92 RP11-153M7.3 WTIP RGS13 CDC20B BTNL9 C1QTNF9 SLC38A6 CYP1A2 CLEC3A SLC18A1 FAM120C KLRG1 PGBD4 CYP4F8 HNRNPA1P54 SIDT1 ASTN2 VNN3P RP11-159F24.2
ATP1A4 RP11-386I23.1 ADRB3 CYB5R4 RP11-749H20.3 AC004076.7 TMEM154 ATP10B INKA2 OTOA ZNF19 SLC2A5 CCDC122 ZNF670-ZNF695 ZKSCAN3 SPATA6L GLB1L3 AL354828.1 CYLC2 FAM221A OLA1P2 GABRP FBXO15 RP11-153I24.5 RP11-104C4.6

Transcription factor: NOTO (notochord homeobox)
